GO term: phosphoribosylglycinamide formyltransferase activity
Species: Candida tropicalis MYA-3404
Database: Gene Ontology annotations
Description: Catalysis of the reaction: 10-formyltetrahydrofolate + N1-(5-phospho-D-ribosyl)glycinamide = tetrahydrofolate + N2-formyl-N1-(5-phospho-D-ribosyl)glycinamide.
Identifier: GO:0004644
Parent terms: is a hydroxymethyl-, formyl- and related transferase activity
Aspect: molecular function
Evidence codes: IEA electronic annotation

Genes annotated directly (1):
- ADE8 (phosphoribosylglycinamide formyltransferase): enables, IEA
